Organism: Homo sapiens
Source: Enrichr library Rummagene signatures
Set type: gene sets mined from supplementary tables of open-access papers
Resource: https://rummagene.com/

Labelled down (11):
- SOX9 (SRY-box transcription factor 9)
- EP300 (EP300 lysine acetyltransferase)
- EBF1 (EBF transcription factor 1)
- NR2F1 (nuclear receptor subfamily 2 group F member 1)
- ETV5 (ETS variant transcription factor 5)
- NFIC (nuclear factor I C)
- GATA3 (GATA binding protein 3)
- HDAC2 (histone deacetylase 2)
- TCF12 (transcription factor 12)
- ETS2 (ETS proto-oncogene 2, transcription factor)
- RELA (RELA proto-oncogene, NF-kB subunit)

Set: PMC8889623-NIHMS1774555-supplement-Table S4.xlsx-C42 MRA-C42 DHT DOWN
Study: PMC8889623
